autosomal recessive spinocerebellar ataxia 27
Homo sapiens, Alliance of Genome Resources disease annotations

An autosomal recessive cerebellar ataxia characterized by adult onset of progressive gait difficulties and other cerebellar signs that has material basis in homozygous or compound heterozygous mutation in the GDAP2 gene on chromosome 1p12.

Identifier: DOID:0111616
Synonyms: SCAR27
Parent terms: is a autosomal recessive cerebellar ataxia
Evidence codes: IAGP association of genotype and phenotype; IEA electronic annotation

Associated genes (1):
- GDAP2 (ganglioside induced differentiation associated protein 2): implicated, IAGP | implicated via orthology, IEA based on Gdap2 (Dme)
